# PC(18:2(9Z,12Z)/20:2(11Z,14Z))

Organism: Homo sapiens
Source: Harmonizome dataset HMDB Metabolites of Enzymes
Set type: metabolite
Association: protein-metabolite associations by manual literature curation
Measurement: association by literature curation

Genes (77):
- ABCB4 (ATP binding cassette subfamily B member 4)
- APOA5 (apolipoprotein A5)
- ARFGAP1 (ARF GTPase activating protein 1)
- ATP10A (ATPase phospholipid transporting 10A (putative))
- ATP10B (ATPase phospholipid transporting 10B (putative))
- ATP10D (ATPase phospholipid transporting 10D (putative))
- ATP11A (ATPase phospholipid transporting 11A)
- ATP11B (ATPase phospholipid transporting 11B (putative))
- ATP11C (ATPase phospholipid transporting 11C (ATP11C blood group))
- ATP8A1 (ATPase phospholipid transporting 8A1)
- ATP8A2 (ATPase phospholipid transporting 8A2)
- ATP8B1 (ATPase phospholipid transporting 8B1)
- ATP8B2 (ATPase phospholipid transporting 8B2)
- ATP8B3 (ATPase phospholipid transporting 8B3)
- ATP8B4 (ATPase phospholipid transporting 8B4 (putative))
- ATP9A (ATPase phospholipid transporting 9A)
- BDH1 (3-hydroxybutyrate dehydrogenase 1)
- CEPT1 (choline/ethanolamine phosphotransferase 1)
- CHKA (choline kinase alpha)
- CHPT1 (choline phosphotransferase 1)
- CLC (Charcot-Leyden crystal galectin)
- LCAT (lecithin-cholesterol acyltransferase)
- LPCAT1 (lysophosphatidylcholine acyltransferase 1)
- LPCAT2 (lysophosphatidylcholine acyltransferase 2)
- LPCAT3 (lysophosphatidylcholine acyltransferase 3)
- LRAT (lecithin retinol acyltransferase)
- LYPLA1 (lysophospholipase 1)
- LYPLA2 (lysophospholipase 2)
- MOGAT2 (monoacylglycerol O-acyltransferase 2)
- PCTP (phosphatidylcholine transfer protein)
- PCYT1A (phosphate cytidylyltransferase 1A, choline)
- PCYT1B (phosphate cytidylyltransferase 1B, choline)
- PEBP1 (phosphatidylethanolamine binding protein 1)
- PEBP4 (phosphatidylethanolamine binding protein 4)
- PEMT (phosphatidylethanolamine N-methyltransferase)
- PITPNA (phosphatidylinositol transfer protein alpha)
- PITPNB (phosphatidylinositol transfer protein beta)
- PITPNM1 (phosphatidylinositol transfer protein membrane associated 1)
- PITPNM2 (phosphatidylinositol transfer protein membrane associated 2)
- PITPNM3 (PITPNM family member 3)
- PLA2G10 (phospholipase A2 group X)
- PLA2G12A (phospholipase A2 group XIIA)
- PLA2G12B (phospholipase A2 group XIIB)
- PLA2G15 (phospholipase A2 group XV)
- PLA2G1B (phospholipase A2 group IB)
- PLA2G2A (phospholipase A2 group IIA)
- PLA2G2C (phospholipase A2 group IIC)
- PLA2G2D (phospholipase A2 group IID)
- PLA2G2E (phospholipase A2 group IIE)
- PLA2G2F (phospholipase A2 group IIF)
- PLA2G3 (phospholipase A2 group III)
- PLA2G4A (phospholipase A2 group IVA)
- PLA2G4B (phospholipase A2 group IVB)
- PLA2G4C (phospholipase A2 group IVC)
- PLA2G4D (phospholipase A2 group IVD)
- PLA2G4E (phospholipase A2 group IVE)
- PLA2G4F (phospholipase A2 group IVF)
- PLA2G5 (phospholipase A2 group V)
- PLA2G6 (phospholipase A2 group VI)
- PLB1 (phospholipase B1)
- PLCD3 (phospholipase C delta 3)
- PLD1 (phospholipase D1)
- PLD2 (phospholipase D2)
- PLD3 (phospholipase D family member 3)
- PLD4 (phospholipase D family member 4)
- PLD6 (phospholipase D family member 6)
- PLSCR1 (phospholipid scramblase 1)
- PLSCR2 (phospholipid scramblase 2)
- PLSCR3 (phospholipid scramblase 3)
- PLSCR4 (phospholipid scramblase 4)
- PLSCR5 (phospholipid scramblase family member 5)
- PLTP (phospholipid transfer protein)
- PNPLA6 (patatin like domain 6, lysophospholipase)
- PTDSS1 (phosphatidylserine synthase 1)
- SCGB1A1 (secretoglobin family 1A member 1)
- SGMS1 (sphingomyelin synthase 1)
- SGMS2 (sphingomyelin synthase 2)

Link: http://www.hmdb.ca/metabolites/HMDB08145
